Organism: Caenorhabditis elegans
Source: WormBase anatomy annotations
Further genes annotated only to more specific terms: 356

Genes expressed here (1):
- unc-130 (Forkhead box protein unc-130): WBPaper00004379

Structure: HO neuron
Hook sensory neurons.
Identifier: WBbt:0005177
Parent terms: is a sensory neuron; part of hook sensillum
Child terms with annotated genes: HOB (353); HOA (13)
